# uv-damage excision repair

Organism: Homo sapiens
Source: Harmonizome dataset GO Biological Process Annotations 2015
Set type: biological process

A DNA repair process that is initiated by an endonuclease that introduces a single-strand incision immediately 5' of a UV-induced damage site. UV-damage excision repair acts on both cyclobutane pyrimidine dimers (CPDs) and pyrimidine-pyrimidone 6-4 photoproducts (6-4PPs). (Gene Ontology, GO_0070914)

Genes (9):
SIRT1 CUL4B MC1R DDB1 INO80 H2AC25 DDB2 ACTR5 XPC

Link: http://amigo.geneontology.org/amigo/term/GO:0070914
